# GTEx Nerve 20-29 vs 40-49

Organism: Homo sapiens
Source: Harmonizome dataset GTEx Tissue-Specific Aging Signatures
Set type: tissue sample
Association: gene-tissue sample associations by differential expression of gene across tissue samples
Measurement: gene expression by RNA-seq

aging signature described by "GTEx [Tissue] [Background Age] vs [Sample Age]" (Genotype Tissue Expression)

Increased expression (250):
HAND2-AS1, EDA2R, PYHIN1, PTCHD4, HAND2, TFAP2B, CORO2B, MYO5A, HOXD10, ZMAT3, PCDHA10, FIGN, PARP8, RASEF, PATL2, CDKN2A, ARHGEF4, ANKRD6, PCDHA3, LOC100421173, SLC6A15, VPS13C, ARAP2, PLAG1, PUS7L,
RAP1GAP2, MAP4K5, COL7A1, DDB2, SLC35F3, FRMD5, TNFRSF19, GSTO2, SH3BP2, RADX, SLF2, PAPPA, GALR1, PLEKHH1, LINC00327, LMO3, DSC3, SYCP2, ACP6, TP53INP1, NTM, ZNF516, ACOT11, HLA-DOA, MIR34AHG,
AKAP19, KIF5A, INPP4A, TMOD2, RASGEF1C, ZNF525, TRIM9, LRRCC1, APOBEC3H, LRRTM2, CYP2R1, GYG2P2, CIITA, DLGAP1, SAXO4, GRIK2, MGAT4C, DNM3, ATP2B2, FAM153A, DRD2, INTS6L, SHH, GABRG1, DIRAS3,
LIN7A, ADD3, POLH, SETDB2, ATM, CSMD3, NBPF19, HAP1, STXBP5, CHIC1, ZNF397, ATXN3, EPHA6, NR2F2-AS1, RUNX2, GOT1-DT, SMIM5, GRIK4, EFCAB5, FZD3, MGAT5B, HOXD9, CCDC14, GPALPP1, ABHD12B,
LRCH3, CEP44, IL15, BHLHE22, FGF5, AQP11, GAP43, ITGB8, XKR4, ARMCX4, ABCB5, UNC13A, HNF4G, PAXBP1, NIM1K, MROH7, DAB1, OXCT1-AS1, LRP1B, RASGRP1, GSAP, POLI, CYP4V2, TMEM161B, COBL,
STOX2, PCDHA7, POLR3G, DMTF1, FAM135B, STX3, MIR3142HG, STARD13-AS, TFAP2E, RALYL, ADGRB3, CELSR3, PCDHA2, TBC1D32, CCDC181, USP48, L1CAM, ARHGEF6, HAUS3, PLCE1, FBXW7, FREM2, PTAR1, ALG10B, APOBEC3G,
RBL1, ZMYM1, U2SURP, ZNF789, ANXA2R, KANTR, CCNB2, SCN8A, PCDH9, PCDHA6, SOX2, FAM13A-AS1, ZNF292, NDST3, SCAI, RABGAP1L, CROT, PDE6C, LINC01550, TRPS1, LINC01480, SCN7A, NTNG1, SLC15A2, PDE8A,
TRAM1L1, VPS36, C1orf220, CYFIP2, ETAA1, OPCML, SMC6, NFE2L3, CFAP44, DMXL2, ZNF701, NDST4, NAPEPLD, KIF26B, HNRNPA1L2, APAF1, HLA-DMA, NFXL1, CEP290, ITGA2, ZNF519, ZSCAN30, ZNF765, ZMYM6, CD160,
NEFL, KLHDC1, EPG5, TUT4, GGT1, SLITRK5, LEF1, FAM111A, GDNF, PCNX2, REC8, LSAMP, CCL28, SOX2-OT, ZNF565, KAT2B, EPS8L2, HACE1, MYOT, ZNF665, SCN5A, ANKRD18A, FAM163B, TOX3, MRE11,
ZFP14, RORB, SLC24A4, F2R, ZNF512, CERKL, BRSK1, KCNMB4, TUG1, PRMT5-DT, TTLL7, TMEM229B, SENP7, BBS7, GRIN3B, ZNF780A, RNF213, ZNF559, ZNF595, ZNF676, CDKL5, INTS2, ZNF493, DRAXIN, NSUN6

Decreased expression (250):
ITGB5, SQOR, WSB2, RNF10, TMEM132C, NTN1, VDAC2, PARK7, PCSK6, MYL9, TIMM22, VSIR, ABL1, PEA15, ETFA, CDC42EP2, RILP, UBAP1, RNF7, STARD8, MGLL, UCHL3, RHEB, ATG101, PTS,
GNA12, ECHS1, AK4, THRB, CYSTM1, BOK, ATP5MC3, UBE2F, SLC2A4, FKBPL, NACC1, HAGH, ZFAND3, PEDS1, FDFT1, ATP5F1A, BCL7B, COX7C, AP2M1, TERF2, NDUFA8, CLDN14, TMEM11, PFDN2, FIS1,
ELOVL1, LHPP, PHF23, FABP5, OGDH, VDAC1, SDHB, ACP2, EID2, VPS37C, ACKR3, PSMB5, QRFP, HMCES, RNASEK, VLDLR, SRP68, ACAA2, DGAT2, ATP6V0C, MALSU1, MED9, RHOG, TINF2, MSRA,
NDUFAF3, LPL, UQCRFS1, ACSL3, UCP2, RNF41, ATP5F1E, TUBB6, PSMB6, PDCD6, NINJ2, RTN4, CHMP1B, TMEM238, NKIRAS2, ARPC5L, SNCG, CHST2, LRRC42, SIRPA, EIF4A3, TMOD1, CD55, MAP7D1, RAB11B,
NDUFC2, PCOLCE2, EIF2S2, YIPF3, WDR1, CAPZB, PAIP2, GSK3A, PARVA, PSENEN, ALKBH5, NAA60, LTAP1, NUP93, TESK2, PXDC1, UQCRQ, FBXO27, DMTN, OAT, LARP6, CHMP4B, MEDAG, GABARAPL1, ZNF518B,
ATP5PF, OR51E2, DENND5A, HTRA3, GDE1, FAM32A, GRPEL1, S100A1, POLR2L, NDUFB9, SLC35A2, SNAPC5, CAPN11, MYL12A, FAM234A, NAPA, AVEN, MYLIP, TMEM115, SIAH2, RPA3, ATP9A, VTI1B, TBX3, MDH2,
NKIRAS1, UBE2M, SLC35C1, DHRS4, KCMF1, KLHDC3, SLX9, MYO1B, PGAM1, LMCD1, MRPL36, MRFAP1, RRAGA, ABCG1, NPY, EXT1, AP3S2, NOL7, PI15, BLVRA, CILP, ZDHHC3, PRDX1, PSMF1, TAGLN,
HSPA4, CD99, RPS23, TERF2IP, MRPL37, MESD, COXFA4, MRPS33, CYCS, HAPSTR1, SYNDIG1, PHF13, COX5A, MLIP, SPRYD3, ZDHHC14, TMBIM6, PPP1R16B, SIRAL1, CMAS, OSBPL1A, FGF18, YWHAG, SH3BGRL3, UQCR11,
MGAT1, KLHL26, HINT1, RTN3, STAU1, DDAH1, TRIM8, NDUFAF4, NEBL, ATP6V1D, LOC119746555, EMC3, SULF1, BLCAP, GJA4, MRPL46, ATG9A, PLPP3, SMPD1, C19orf12, ACTR1A, EIF4H, TIMM23, SEPHS2, TMBIM1,
OST4, PKIG, RAD23B, CDV3, PTRHD1, BCAP31, LCMT1, GPRC5B, CNIH4, PROCR, NR1H2, ECH1, PLA2G2A, NOP10, SELENOS, NR4A3, NECTIN2, PEX10, DDT, WIPI2, ARL4D, RAD23A, DRP2, FGFRL1, ATP5MF
